Organism: Homo sapiens
Source: Enrichr library Reactome 2022
Set type: genes taking part in a curated pathway
Resource: https://reactome.org/download-data

Genes (22):
- NID2 (nidogen 2)
- ITGA7 (integrin subunit alpha 7)
- HSPG2 (heparan sulfate proteoglycan 2)
- NID1 (nidogen 1)
- LAMB3 (laminin subunit beta 3)
- LAMA1 (laminin subunit alpha 1)
- ITGA3 (integrin subunit alpha 3)
- LAMC1 (laminin subunit gamma 1)
- LAMA4 (laminin subunit alpha 4)
- LAMC3 (laminin subunit gamma 3)
- LAMA2 (laminin subunit alpha 2)
- ITGB1 (integrin subunit beta 1)
- LAMA5 (laminin subunit alpha 5)
- LMNB2 (lamin B2)
- LAMC2 (laminin subunit gamma 2)
- LAMB1 (laminin subunit beta 1)
- ITGA6 (integrin subunit alpha 6)
- ITGAV (integrin subunit alpha V)
- ITGA2 (integrin subunit alpha 2)
- ITGB4 (integrin subunit beta 4)
- COL18A1 (collagen type XVIII alpha 1 chain)
- ITGA1 (integrin subunit alpha 1)

Set: Laminin Interactions R-HSA-3000157
